IPAF inflammasome complex
Homo sapiens, Gene Ontology annotations

An inflammasome complex that consists of three components, IPAF, NAIP and caspase-1, and includes among its functions the sensing of flagellin derived from Legionella pneumophila, Salmonella typhimurium, Pseudomonas aeruginosa and Shigella flexneri.

Identifier: GO:0072557
Parent terms: is a canonical inflammasome complex
Aspect: cellular component
Evidence codes: IBA biological aspect of ancestor; IEA electronic annotation; ISS sequence or structural similarity

Genes annotated directly (3):
- CASP1 (caspase 1): part of, ISS; IBA
- NAIP (NLR family apoptosis inhibitory protein): part of, IBA
- NLRC4 (NLR family CARD domain containing 4): part of, ISS; IEA
